# miR-31-5p (seed GGCAAGA)

Organism: Homo sapiens
Source: TargetScanHuman 8.0
Method: default predictions from seed matches in 3' UTRs; a lower score predicts stronger repression

Members: hsa-miR-31-5p AGGCAAGAUGCUGGCAUAGCU

Cumulative weighted context++ score -0.4 or lower (89):
AHCYL1, AK4, AMER1, APBB2, ARHGEF2, BMPER, C17orf78, CACNG4, CACYBP, CAMK2D, CD28, CIAPIN1, CREG1, CRYBG3, DCBLD2, EGLN3, FAM53B, FGF7, FLOT1, GCNT4, GXYLT1, HACD3, HIF1AN, HOMER1, IDE,
IL34, ISL1, JCAD, JMJD8, KANK1, KCNN3, KCTD21, KHDRBS3, KRT80, LATS2, LBH, LNCTSI, LPP, MAP4K5, MGAT1, MIGA1, MIXL1, MMP16, NDRG3, NR5A2, NUMB, OAS2, PAX5, PAX9, PC,
PCDH8, PDZD2, PEX5, PIK3C2A, PRKAR2A, PRKCE, PSMB11, PXK, RASA1, RGS4, RNF144A, RNF144B, RSBN1, SEMA6D, SEPHS1, SERTAD2, SGMS1, SH2D1A, SINHCAF, SLC1A2, SLC71A1, SPARC, SSH1, STK40, SYDE2,
TBXA2R, TESK2, TFRC, TIFAB, TMED10, TMEM145, TMEM43, TMPRSS11F, UBE2K, UCN2, VAPB, VEZT, VPS26B, WDR5

Score from -0.4 to -0.2 (168):
ABLIM1, ADCY6, AGRN, AK2, AL590483.1, ALKBH1, ALX4, AMOTL1, ANKFY1, AP1S1, AP2B1, APP, ARHGEF26, ARID1A, ATL2, BACH2, BAHD1, BICRA, BOD1L2, C11orf87, CCNC, CCNT1, CDC42SE1, CDK1, CEBPA,
CHMP7, CLASP2, CLOCK, CNNM1, COPS2, CTNND2, CYSLTR2, DDTL, DGCR8, DPY19L3, DPYSL5, DUSP7, EBF3, EDNRB, EHBP1, EIF1, EIF5, ELAPOR2, ELAVL1, EMP1, ENY2, ETV3, FXR1, FZD3, FZD4,
GABBR1, GCH1, GCLM, GJD2, GLB1L, GNA13, GPR137, GPRC5A, GRB10, GSG1L, GSTCD, HCN1, HERPUD2, HHIP, HSPD1, INSC, ITPA, KDELR2, KLF13, KLF7, LITAF, LRRC55, MAP1B, MBNL3, MBOAT2,
MFAP3, MINAR1, MMS19, MRPL48, MTFR1, MYO19, MYO5A, NCK2, NUFIP2, NUP153, OPRL1, OXSR1, PDE4D, PDZD4, PHF21B, POU2F1, PPP1R9A, PPP2R2A, PPP3CA, PPP6C, PPP6R3, PRELP, PREPL, PRKAA2, PRSS8,
PSMB2, PTGFRN, PYURF, QKI, RAB27A, RAB31, RAB9B, RBM23, RBM8A, RBMS1, RDX, RETREG1, RHOBTB1, RIMKLB, RNF183, RPH3A, RTL9, SALL2, SAMD10, SAMD12, SATB2, SCN2A, SH3BGRL2, SH3BP1, SIKE1,
SIM1, SIRAL2, SLC15A4, SLC2A4, SLC30A6, SLC31A1, SLC43A2, SLC6A6, SNN, SNX22, SOX11, SRC, SRSF10, ST3GAL2, STARD13, STX12, SUPT16H, SYT6, TACC1, TACC2, TENM4, TIA1, TMEM168, TMX4, TNS1,
TTC31, UCK2, VAMP4, VAV3, VPS39, VTI1A, WBP11, WNK1, XKR6, YWHAE, ZBTB34, ZDHHC18, ZDHHC20, ZFP30, ZFP36L1, ZKSCAN8, ZNF384, ZSWIM6

Score weaker than -0.2, or not scored (220):
ABCG8, ABL2, AFF1, AGO3, AHSA2P, ALDH6A1, ANKRD52, AP000350.4, ARHGEF15, ARID2, ARRB1, ARRDC3, ATF6, ATF7IP, ATP11A, ATP8A1, AXIN1, BAP1, BCL9L, BICD1, BMPR1A, C2orf15, CACNB2, CACUL1, CALCR,
CAMK2G, CASD1, CBL, CBX5, CCNJ, CCS, CDIP1, CENPP, CEP85, CEP85L, CFAP263, CFAP73, CHD7, CHSY1, CKAP4, CLCN3, CLSTN2, CNTD1, COL5A1, COQ7, CPSF2, CRACD, CRISPLD2, CSMD1, CSRNP3,
CTH, CTIF, CYB5B, DACH1, DELE1, DGKH, DGKI, DICER1, DMAC2L, DMD, DPP8, E2F2, EDC3, EGLN1, EIF4E3, EIF5A2, ELAVL2, EMC7, EML5, EPB41L5, EPC1, EVC, FAM135B, FAM78A, FBXL4,
FCHSD2, FIGN, FITM2, FMNL3, FNDC5, FRK, FRMPD4, FTO, FUBP1, GABRA3, GATAD2B, GDAP1L1, GJA9, GPR108, GPRIN3, GRIK3, HBEGF, HELZ, HEYL, HNRNPA0, IFFO2, IKZF1, IPO11, IQSEC2, IRGQ,
IRS4, ITIH5, JAZF1, KCNC3, KCTD20, KDM5A, KIF1C, KLF3, LMAN2, LPXN, LRP10, LSAMP, MAFG, MAGIX, MAP3K1, MLEC, MLXIP, MOCS1, MTF1, MYCBP, NCOA2, NECTIN3, NEDD4L, NEK9, NFAT5,
NFIC, NHS, NR2C2, OSBP2, PABIR1, PANK3, PAPOLA, PARPBP, PDE11A, PDE12, PDPK1, PDPR, PHF12, PHKG2, PIGV, PKN2, PLEKHA1, PLXNA2, PLXNA4, POLR3H, POP4, PPL, PTPRG, QTMAN, RAB19,
RAB5B, RAB6B, RABL3, RAP2B, RBM12, RBM48, RHBDL3, RIMS3, ROCK1, RREB1, RRP8, RSF1, RUBCN, RYBP, SF3B3, SFXN1, SLC17A8, SLC24A3, SLC25A16, SLC39A13, SLC39A9, SLC45A4, SLC46A1, SLC5A3, SMARCD1,
SMIM13, SNTB2, SPOUT1, SPRED1, SRCAP, SRGAP3, SS18L1, STAM2, STAU2, STX1B, SYDE1, TAOK1, TEX261, TLN2, TM9SF3, TMEM132E-DT, TMEM220, TMEM260, TMEM41A, TPD52, TTBK2, TTC5, UACA, UBASH3B, UBE2N,
UBN1, USP49, VGLL3, VPS53, VWA3A, WDR12, WDR37, WWC2, YARS2, YLPM1, YPEL2, ZBTB20, ZC3H12C, ZDHHC21, ZFHX4, ZNF574, ZNF652, ZNF703, ZNF704, ZSCAN25
